Cell type: Distal epithelial cell, Lung
Species: Mus musculus
Database: CellMarker 2.0
Papers: Differentiation of mouse fetal lung alveolar progenitors in serum-free organotypic cultures. eLife 2021 (PMID 34586063)
Tissue: Lung
Condition: normal

Marker genes (3):
- Bmp4 (bone morphogenetic protein 4): experiment (PMID 34586063)
- Etv5 (ets variant 5): experiment (PMID 34586063)
- Id2 (inhibitor of DNA binding 2): experiment (PMID 34586063)
